Organism: Danio rerio
Source: Alliance of Genome Resources disease annotations
Evidence codes: IEA electronic annotation

Associated genes (2):
- ryr1a (ryanodine receptor 1a (skeletal)): implicated via orthology, IEA based on Ryr1 (Mmu); IEA based on RYR1 (Hsa)
- ryr1b (ryanodine receptor 1b (skeletal)): implicated via orthology, IEA based on Ryr1 (Mmu); IEA based on RYR1 (Hsa)

Disease: congenital myopathy 1B
A congenital myopathy that is characterized by multiple areas of reduced mitochondrial oxidative activity running along a limited extent of the longitudinal axis of the muscle fiber, so-called 'minicores' and that has material basis in homozygous or compound heterozygous mutation in the RYR1 gene on chromosome 19q13. Multiminocore disease is broadly classified into four groups: classic form, moderate form with hand involvement, antenatal form with arthrogryposis multiplex congenita, and ophthalmoplegic form.
Identifier: DOID:0080991
Synonyms: autosomal recessive congenital myopathy 1B; CMYO1B; CMYP1B; CONGENITAL MULTICORE MYOPATHY WITH EXTERNAL OPHTHALMOPLEGIA; minicore disease; minicore myopathy
Parent terms: is a congenital myopathy; is a congenital structural myopathy; is a ophthalmoplegia
